# dicarboxylic acid transmembrane transporter activity

Organism: Sus scrofa
Source: Gene Ontology annotations
Aspect: molecular function
Evidence codes: IEA electronic annotation

Enables the transfer of dicarboxylic acids from one side of a membrane to the other. A dicarboxylic acid is an organic acid with two COOH groups.

Genes annotated directly (1):
- SLC25A10 (solute carrier family 25 member 10): enables, IEA

Further genes annotated to more specific terms (49):
ABCC2 GRIA1 GRIA2 GRIA3 GRIA4 GRID1 GRID2 GRIK2 GRIK3 GRIK5 GRIN1 GRIN2A GRIN2B GRIN2C GRIN2D GRIN3A GRIN3B SLC13A2 SLC13A5 SLC17A6 SLC17A7 SLC17A8 SLC1A1 SLC1A2 SLC1A3
SLC1A4 SLC1A5 SLC1A6 SLC1A7 SLC22A6 SLC22A7 SLC25A11 SLC25A12 SLC25A13 SLC25A21 SLC25A22 SLC26A1 SLC26A10 SLC26A2 SLC26A3 SLC26A4 SLC26A5 SLC26A6 SLC26A7 SLC26A8 SLC26A9 SLC38A6 SLC46A1 UCP2

Identifier: GO:0005310
Parent terms: is a carboxylic acid transmembrane transporter activity
Child terms with annotated genes: 3-sulfino-L-alanine: proton, glutamate antiporter activity (1); glutamate-gated receptor activity (16); L-glutamate transmembrane transporter activity (14); folic acid transmembrane transporter activity (1); bilirubin transmembrane transporter activity (1); alpha-ketoglutarate transmembrane transporter activity (5); methotrexate transmembrane transporter activity (1); C4-dicarboxylate transmembrane transporter activity (11); sodium:dicarboxylate symporter activity (7); oxalate transmembrane transporter activity (10)
